# UDPsulfoquinovose synthase activity

Organism: Arabidopsis thaliana
Source: Gene Ontology annotations
Aspect: molecular function
Evidence codes: IBA biological aspect of ancestor; IDA direct assay; IEA electronic annotation

Catalysis of the reaction: sulfite + UDP-D-glucose = H2O + UDP-6-sulfoquinovose.

Genes annotated directly (1):
- SQD1 (sulfoquinovosyldiacylglycerol 1): enables, IDA PMID:11073956; IEA; IBA

Identifier: GO:0046507
Synonyms: sulfite:UDP-glucose sulfotransferase activity; UDPsulphoquinovose synthase activity
Parent terms: is a hydrolase activity, acting on carbon-sulfur bonds
